Structure: actinotrichium
Species: Danio rerio
Database: Alliance of Genome Resources curated wild-type expression
Description: Skeletal element which is a slender, horny, flexible, unsegmented fibril which provide structural support to fin folds or fins. Actinotrichia are translucent, exhibit birefringence (double refraction) and are composed of the scleroprotein elastoidine.
Identifier: ZFA:0005435
Synonyms: actinotrichia
Parent terms: is a skeletal element
Child terms with annotated genes: fin fold actinotrichium (1); pectoral fin actinotrichium (2)
Aspect: zebrafish anatomy

Genes expressed here (1):
- lrp4 (low density lipoprotein receptor-related protein 4): (Hatching:Long-pec, RNA in situ) PMID:30327840; (Larval:Protruding-mouth, RNA in situ) PMID:30327840

Further genes annotated to more specific terms (3):
- and1 (actinodin1)
- gnav1 (guanine nucleotide binding protein (G protein) alpha v1)
- plod2 (procollagen-lysine, 2-oxoglutarate 5-dioxygenase 2)
